Marek's disease herpesvirus strain GA: curated Gene Ontology annotations
Source: UniProt-GOA
Evidence codes: ISS sequence or structural similarity

DNA-templated viral transcription (biological process, GO:0039695)
- ICP4 (Major viral transcription factor ICP4 homolog): involved in, ISS
